Organism: Mus musculus
Source: miEAA, GO Annotations indirect mature

microRNAs (12):
- mmu-miR-2136
- mmu-miR-466k
- mmu-miR-1195
- mmu-miR-466i-5p
- mmu-miR-743b-3p
- mmu-miR-3089-5p
- mmu-miR-1938
- mmu-miR-704
- mmu-miR-466l-5p
- mmu-miR-3062-5p
- mmu-miR-743a-3p
- mmu-miR-466d-5p

microRNA set: DNA 5'-adenosine monophosphate hydrolase activity (GO:0033699)
